GO0006527 arginine catabolic process
Mus musculus, miEAA, miRWalk GO mature

microRNAs (3):
mmu-miR-146a-5p mmu-miR-324-3p mmu-miR-9-5p
